Organism: Homo sapiens
Source: miEAA, NPInter mature

microRNAs (52):
- hsa-miR-3065-3p
- hsa-miR-616-3p
- hsa-miR-513a-3p
- hsa-miR-1253
- hsa-miR-3185
- hsa-miR-10b-3p
- hsa-miR-944
- hsa-miR-7-1-3p
- hsa-miR-374a-3p
- hsa-miR-548u
- hsa-miR-101-3p
- hsa-miR-365b-3p
- hsa-miR-455-3p
- hsa-miR-3129-5p
- hsa-miR-1283
- hsa-miR-7-2-3p
- hsa-miR-586
- hsa-miR-4282
- hsa-miR-361-3p
- hsa-miR-126-3p
- hsa-miR-302a-3p
- hsa-miR-513b-5p
- hsa-miR-423-5p
- hsa-miR-429
- hsa-miR-520d-3p
- hsa-miR-3074-3p
- hsa-miR-200c-3p
- hsa-miR-200b-3p
- hsa-miR-3145-3p
- hsa-miR-524-3p
- hsa-miR-3184-3p
- hsa-miR-144-3p
- hsa-miR-499a-3p
- hsa-miR-656-3p
- hsa-miR-15b-3p
- hsa-miR-32-3p
- hsa-miR-377-3p
- hsa-miR-448
- hsa-miR-495-3p
- hsa-miR-298
- hsa-miR-3163
- hsa-miR-600
- hsa-miR-3681-3p
- hsa-miR-365a-3p
- hsa-miR-517b-3p
- hsa-miR-330-3p
- hsa-miR-466
- hsa-miR-187-3p
- hsa-miR-548c-3p
- hsa-miR-490-3p
- hsa-miR-139-3p
- hsa-miR-615-3p

microRNA set: POLR2B
